Transcription factor: Nr1d2 (nuclear receptor subfamily 1, group D, member 2) (part 1 of 3)
Species: Mus musculus
Database: TFLink, small- and large-scale evidence

Targets (8732):
1500011B03Rik, 1700001K19Rik, 1700003F12Rik, 1700020L13Rik, 1700064H15Rik, 1700102P08Rik, 1700113H08Rik, 1700122O11Rik, 1810010H24Rik, 1810024B03Rik, 1810049J17Rik, 1810062G17Rik, 2310022A10Rik, 2310057M21Rik, 2410002F23Rik, 2610021A01Rik, 2700049A03Rik, 2810021J22Rik, 3110070M22Rik, 4833439L19Rik, 4921504E06Rik, 4930432M17Rik, 4930447C04Rik, 4930455H04Rik, 4930503L19Rik,
4930513O06Rik, 4930519G04Rik, 4930519P11Rik, 4930523C07Rik, 4930524J08Rik, 4930535I16Rik, 4930550C14Rik, 4930558K02Rik, 4930563M21Rik, 4930564D02Rik, 4931422A03Rik, 4932415D10Rik, 4933408J17Rik, 4933409G03Rik, 4933424G06Rik, 4933427D14Rik, 4933430I17Rik, 5730522E02Rik, 6430548M08Rik, 6430550D23Rik, 8030423J24Rik, 9130213A22Rik, 9130230L23Rik, 9430015G10Rik, 9530068E07Rik,
9930022D16Rik, A130051J06Rik, A1bg, A1cf, A530016L24Rik, A630001G21Rik, A630076J17Rik, A630095N17Rik, A730071L15Rik, A930004D18Rik, A930009A15Rik, AA474408, AA986860, Aaas, Aacs, Aadac, Aadacl4fm5, Aadat, Aak1, Aamdc, Aamp, Aar2, Aars1, Aars2, Aasdh,
Aasdhppt, Aass, Aatk, AB124611, Abat, Abca1, Abca14, Abca17, Abca2, Abca3, Abca4, Abca6, Abca7, Abca8a, Abca8b, Abcb11, Abcb1a, Abcb1b, Abcb4, Abcb5, Abcb6, Abcb7, Abcb8, Abcc1, Abcc10,
Abcc2, Abcc3, Abcc4, Abcc5, Abcc6, Abcc9, Abcd2, Abcd3, Abcd4, Abce1, Abcf2, Abcg2, Abcg4, Abcg5, Abcg8, Abhd10, Abhd11, Abhd12, Abhd14a, Abhd14b, Abhd15, Abhd16b, Abhd17a, Abhd17b, Abhd17c,
Abhd18, Abhd2, Abhd3, Abhd4, Abhd5, Abhd8, Abi1, Abl1, Abl2, Ablim1, Ablim2, Abr, Abraxas1, Abraxas2, Abtb1, Abtb2, Abtb3, Acaa1a, Acaa1b, Acaa2, Acaca, Acacb, Acad10, Acad11, Acad8,
Acad9, Acadm, Acadsb, Acap2, Acat1, Acat2, Acat3, Acbd4, Acbd5, Acbd6, Acbd7, Accs, Acd, Ace, Acer2, Acer3, Acin1, Ackr4, Acly, Acmsd, Acnat2, Aco1, Aco2, Acot1, Acot12,
Acot13, Acot2, Acot3, Acot4, Acot5, Acot6, Acot7, Acot8, Acox1, Acox2, Acox3, Acoxl, Acp1, Acp2, Acp5, Acsf2, Acsf3, Acsl1, Acsl3, Acsl5, Acsm1, Acsm2, Acsm3, Acsm5, Acss3,
Actb, Actn1, Actn4, Actr1a, Actr1b, Actr3, Actr6, Actr8, Actrt3, Acvr2a, Acvrl1, Acy1, Acy3, Acyp1, Adam11, Adam12, Adam15, Adam17, Adam21, Adam33, Adam8, Adam9, Adamts12, Adamts14, Adamts17,
Adamts4, Adamts6, Adamtsl2, Adap2, Adar, Adat1, Adat2, Adat3, Adck1, Adck2, Adck5, Adcy10, Adcy3, Adcy5, Adcy7, Adcy9, Add1, Adgra3, Adgre4, Adgrf3, Adgrg2, Adgrl1, Adgrl2, Adgrl4, Adgrv1,
Adh1, Adh4, Adh7, Adhfe1, Adi1, Adipor1, Adipor2, Adk, Adm, Adnp, Ado, Adora1, Adora3, Adprhl1, Adprm, Adprs, Adra1b, Adra1d, Adra2b, Adrm1, Adss2, Adtrp, Aebp2, Afap1, Afdn,
Aff1, Aff4, Afg1l, Afg3l1, Afg3l2, Afm, Afp, Aftph, Aga, Agap3, Agbl5, Agfg1, Agfg2, Aggf1, Agk, Agl, Agmat, Agmo, Ago1, Agpat4, Agps, Agrp, Agt, Agtpbp1, Agxt,
Agxt2, Ahctf1, Ahcy, Ahcyl1, Ahcyl2, Ahi1, Ahnak, Ahsa1, Ahsa2, Ahsg, AI182371, Aifm2, Aifm3, Aim2, Aimp1, Airim, Ajuba, Ak2, Ak4, Ak9, Akain1, Akap10, Akap11, Akap13, Akap7,
Akap8, Akap8l, Akap9, Akirin1, Akirin2, Aknad1, Akr1a1, Akr1b1, Akr1b7, Akr1c12, Akr1c13, Akr1c14, Akr1c19, Akr1c20, Akr1c6, Akr1d1, Akr7a5, Akt1s1, Akt2, Aktip, Alad, Alas1, Alas2, Alb, Albfm1,
Alcam, Aldh16a1, Aldh1a1, Aldh1a7, Aldh1l1, Aldh2, Aldh3a2, Aldh3b1, Aldh4a1, Aldh7a1, Aldh8a1, Aldh9a1, Aldoa, Aldob, Aldoc, Alg1, Alg10, Alg11, Alg12, Alg14, Alg2, Alg3, Alg6, Alg8, Alg9,
Alkbh1, Alkbh3, Alkbh4, Alkbh5, Alkbh7, Alkbh8, Alms1, Aloxe3, Alpk1, Alpl, Als2, Als2cl, Amacr, Ambp, Ambra1, Amd1, Amdhd2, Amer2, Amfr, Amhr2, Amigo1, Amigo3, Ammecr1, Amot, Amotl2,
Ampd2, Ampd3, Amt, Amy1, Amz2, Anapc1, Anapc10, Anapc11, Anapc13, Anapc15, Anapc16, Anapc2, Anapc4, Anapc5, Anapc7, Ang, Angel1, Angel2, Angpt2, Angptl1, Angptl3, Angptl6, Angptl8, Ank, Ank1,
Ank3, Ankdd1b, Ankfy1, Ankhd1, Ankib1, Ankle1, Ankle2, Ankmy1, Ankrd11, Ankrd13a, Ankrd13b, Ankrd13c, Ankrd17, Ankrd2, Ankrd23, Ankrd24, Ankrd26, Ankrd28, Ankrd33b, Ankrd35, Ankrd37, Ankrd39, Ankrd40, Ankrd40cl, Ankrd42,
Ankrd44, Ankrd46, Ankrd50, Ankrd52, Ankrd54, Ankrd55, Ankrd6, Ankrd9, Anks4b, Ankzf1, Anln, Ano10, Ano6, Ano8, Anp32b, Anp32e, Anpep, Antkmt, Antxr2, Anxa1, Anxa11, Anxa3, Anxa4, Anxa5, Anxa6,
Aoc2, Aox1, Aox3, Ap1ar, Ap1g1, Ap1m1, Ap1s3, Ap2a1, Ap2a2, Ap2b1, Ap2m1, Ap2s1, Ap3b1, Ap3d1, Ap3m1, Ap3m2, Ap3s1, Ap3s2, Ap4e1, Ap4m1, Ap4s1, Ap5b1, Ap5s1, Apaf1, Apba3,
Apbb1, Apbb1ip, Apbb3, Apc, Apc2, Apcs, Apex2, Aph1a, Aph1c, Aplf, Aplp2, Apmap, Apoa1, Apoa2, Apoa4, Apoa5, Apob, Apobec1, Apobr, Apoc1, Apoc2, Apoc3, Apoc4, Apoe, Apoh,
Apol7a, Apon, Apoo, App, Appl1, Appl2, Aptx, Aqp11, Aqp3, Aqp7, Aqp8, Aqp9, Aqr, Araf, Arap1, Arap3, Arb2a, Arcn1, Arel1, Arf1, Arf2, Arf3, Arf4, Arf6, Arfgap2,
Arfgef1, Arfgef2, Arfip1, Arfrp1, Arg1, Arglu1, Arhgap1, Arhgap11a, Arhgap12, Arhgap18, Arhgap21, Arhgap22, Arhgap23, Arhgap24, Arhgap25, Arhgap26, Arhgap27, Arhgap29, Arhgap30, Arhgap31, Arhgap39, Arhgap42, Arhgap45, Arhgap5, Arhgap6,
Arhgef1, Arhgef10, Arhgef10l, Arhgef11, Arhgef12, Arhgef15, Arhgef18, Arhgef19, Arhgef2, Arhgef26, Arhgef37, Arhgef38, Arhgef40, Arhgef5, Arhgef9, Arid1a, Arid1b, Arid3a, Arid4a, Arid5a, Arih1, Ark2n, Arl1, Arl11, Arl13b,
Arl14ep, Arl15, Arl2, Arl4a, Arl5a, Arl5b, Arl6, Arl6ip1, Arl6ip4, Arl6ip5, Arl8b, Armc1, Armc10, Armc5, Armc6, Armc7, Armc8, Armc9, Armcx5, Armh1, Armh3, Arnt, Arpc2, Arpc3, Arpc5,
Arpc5l, Arpin, Arpp19, Arrdc1, Arrdc2, Arrdc3, Arrdc4, Arsa, Arsg, Arsk, Art3, Arv1, Arx, As3mt, Asb13, Asb15, Asb2, Asb3, Asb4, Asb6, Asb7, Asb8, Ascc1, Ascc2, Ascc3,
Ascl4, Asf1a, Asf1b, Ash1l, Ash2l, Asic5, Asl, Aspdh, Aspg, Asph, Asphd1, Aspm, Aspscr1, Asrgl1, Ass1, Aste1, Asxl1, Asxl2, Atad1, Atad2, Atad2b, Atad3a, Atad5, Ate1, Atf1,
Atf2, Atf3, Atf6, Atf7, Atf7ip, Atg101, Atg13, Atg14, Atg16l1, Atg2a, Atg3, Atg4a, Atg4d, Atg5, Atg7, Atg9a, Atg9b, Atic, Atl1, Atl2, Atl3, Atm, Atmin, Atn1, Atosa,
Atosb, Atox1, Atp10d, Atp11a, Atp13a1, Atp1a1, Atp1a3, Atp1b1, Atp2b4, Atp2c1, Atp2c2, Atp4a, Atp5f1a, Atp5f1b, Atp5f1c, Atp5f1d, Atp5f1e, Atp5if1, Atp5mc1, Atp5mc2, Atp5mc3, Atp5mf, Atp5mg, Atp5mj, Atp5mk,
Atp5pb, Atp5pd, Atp5pf, Atp5po, Atp6ap1, Atp6v0a4, Atp6v0c, Atp6v0d1, Atp6v1a, Atp6v1b2, Atp6v1c1, Atp6v1d, Atp6v1f, Atp6v1h, Atp7a, Atp7b, Atp8a1, Atp8b1, Atp8b2, Atp8b4, Atp9a, Atpaf2, Atpsckmt, Atr, Atraid,
Atrn, Atrnl1, Atxn1, Atxn10, Atxn2, Atxn2l, Atxn3, Atxn7l1, Atxn7l2, AU040320, Auh, Aunip, Aup1, Aurka, Aurkaip1, Aurkb, Auts2, Avpi1, Avpr1a, AW146154, AW554918, Axin1, Axin2, Azgp1, Azi2,
Azin1, B230307C23Rik, B2m, B3galt1, B3galt6, B3gat1, B3gat3, B3gnt9, B430218F22Rik, B4galnt1, B4galnt3, B4galt1, B4galt2, B4galt3, B4galt5, B4galt7, B4gat1, B930094E09Rik, B9d2, Baalc, Baat, Babam1, Babam2, Bach1, Bach2,
Bad, Bag3, Bag5, Baiap2, Baiap2l1, Baiap2l2, Bak1, Banp, Bap1, Barhl1, Batf2, Batf3, Baz1a, Baz1b, Baz2b, BB014433, Bbc3, Bbip1, Bbof1, Bbox1, Bbs1, Bbs10, Bbs4, Bbs5, Bbx,
BC024978, BC029722, BC049762, Bcan, Bcar3, Bcas2, Bcas3, Bcat2, Bccip, Bcdin3d, Bche, Bckdk, Bcl10, Bcl2a1d, Bcl2l1, Bcl2l11, Bcl2l2, Bcl3, Bcl6, Bcl7b, Bcl9, Bcl9l, Bclaf1, Bco2, Bcs1l,
Bdh1, Bdh2, Bdnf, Becn1, Bend4, Bend6, Bet1, Bfsp1, Bhlhe40, Bhmt, Bhmt2, Bicd2, Bicdl1, Bin1, Bin2, Bin3, Birc2, Birc3, Birc5, Birc6, Bivm, Blm, Blmh, Bloc1s1, Bloc1s2,
Bloc1s3, Bloc1s4, Bloc1s5, Bloc1s6, Bltp3b, Blvra, Blvrb, Bmal1, Bmf, Bmi1, Bmp1, Bmp2k, Bmpr1a, Bms1, Bmyc, Bnip1, Bnip2, Bnip3, Bnip3l, Boc, Bod1, Bod1l, Bok, Bola1, Bola2,
Bola3, Bop1, Borcs6, Borcs8, Bphl, Bpnt1, Bpnt2, Bptf, Braf, Brap, Brca2, Brd10, Brd3, Brd4, Brd7, Brd9, Brdt, Brf1, Brf2, Bri3, Brip1, Brix1, Brk1, Brme1, Brms1,
Brms1l, Brox, Brpf1, Bscl2, Bsg, Bst2, Btbd1, Btbd10, Btbd16, Btbd19, Btbd2, Btbd3, Btbd7, Btbd8, Btbd9, Btf3, Btf3l4, Btg1, Btg2, Btrc, Bub1b, Bub3, Bud13, Bud23, Bud31,
Bzw1, C130050O18Rik, C1galt1, C1qc, C1ql3, C1ql4, C1rl, C1s1, C2cd2l, C2cd3, C2cd4b, C2cd4d, C2cd5, C3, C3ar1, C4bp, C6, C8a, C8b, C8g, C9, Ca14, Ca5a, Ca7, Ca8,
Ca9, Caap1, Cab39, Cab39l, Cabcoco1, Cabin1, Cables1, Cables2, Cabp1, Cabyr, Cacfd1, Cacna1a, Cacna1c, Cacna2d4, Cacnb1, Cacnb3, Cacnb4, Cacng3, Cacul1, Cacybp, Cadm1, Cadps2, Calcoco1, Calcrl, Cald1,
Calm1, Calm2, Calm3, Calr, Calr3, Calu, Camk1, Camk1d, Camk2b, Camk2d, Camk2n1, Camkk2, Camkmt, Caml, Camsap1, Cand1, Cant1, Canx, Capn10, Capn2, Capn3, Capns1, Caprin1, Capsl, Capza2,
Capzb, Card19, Carinh, Carm1, Carmil1, Carnmt1, Cars1, Cars2, Casc3, Casd1, Casp2, Casp3, Casp6, Casp7, Casp8, Casp9, Cass4, Cast, Castor2, Cat, Catsper2, Catspere2, Catsperg1, Cav2, Cavin2,
Cbarp, Cbfa2t2, Cbfa2t3, Cbfb, Cbl, Cblb, Cblc, Cbll1, Cbln3, Cbr1, Cbr2, Cbr3, Cbr4, Cbs, Cbx1, Cbx4, Cbx5, Cby1, Cc2d1a, Cc2d2a, Ccar1, Ccar2, Ccdc102a, Ccdc107, Ccdc117,
Ccdc12, Ccdc122, Ccdc124, Ccdc125, Ccdc126, Ccdc127, Ccdc13, Ccdc134, Ccdc137, Ccdc141, Ccdc146, Ccdc15, Ccdc150, Ccdc154, Ccdc157, Ccdc158, Ccdc159, Ccdc162, Ccdc163, Ccdc167, Ccdc169, Ccdc17, Ccdc174, Ccdc180, Ccdc191,
Ccdc192, Ccdc25, Ccdc28a, Ccdc30, Ccdc32, Ccdc40, Ccdc43, Ccdc47, Ccdc50, Ccdc51, Ccdc57, Ccdc59, Ccdc62, Ccdc68, Ccdc73, Ccdc80, Ccdc82, Ccdc83, Ccdc87, Ccdc88a, Ccdc88c, Ccdc90b, Ccdc92, Ccdc93, Ccdc97,
Ccl27a, Ccl3, Ccl4, Ccl6, Ccl9, Ccm2, Ccn1, Ccn2, Ccna2, Ccnb2, Ccnc, Ccnd1, Ccnd3, Ccne2, Ccnf, Ccng1, Ccng2, Ccni, Ccnj, Ccnk, Ccnl1, Ccnl2, Ccno, Ccnq, Ccnt1,
Ccnt2, Ccny, Ccnyl1, Ccp110, Ccpg1, Ccr5, Ccser2, Cct3, Cct4, Cct5, Cct6b, Cct8, Ccz1, Cd14, Cd151, Cd160, Cd164, Cd164l2, Cd180, Cd1d1, Cd247, Cd274, Cd2bp2, Cd300a, Cd300lb,
Cd300ld3, Cd300lf, Cd302, Cd33, Cd36, Cd46, Cd47, Cd48, Cd5, Cd53, Cd59a, Cd63, Cd68, Cd72, Cd82, Cd83, Cdan1, Cdc123, Cdc14a, Cdc14b, Cdc16, Cdc20b, Cdc23, Cdc25a, Cdc25b,
Cdc27, Cdc34, Cdc37, Cdc37l1, Cdc40, Cdc42, Cdc42bpa, Cdc42bpb, Cdc42ep1, Cdc42ep2, Cdc42ep4, Cdc42se1, Cdc50a, Cdc50c, Cdc5l, Cdc6, Cdc73, Cdca3, Cdca4, Cdca5, Cdca7, Cdca8, Cdcp1, Cdh1, Cdh17,
Cdh2, Cdh23, Cdh24, Cdh4, Cdhr2, Cdhr5, Cdin1, Cdip1, Cdk1, Cdk10, Cdk11b, Cdk12, Cdk14, Cdk16, Cdk17, Cdk19, Cdk2ap1, Cdk4, Cdk5, Cdk5rap1, Cdk5rap2, Cdk6, Cdk7, Cdk8, Cdk9,
Cdkal1, Cdkl2, Cdkl3, Cdkn1b, Cdkn2aip, Cdkn2c, Cdkn2d, Cdnf, Cdo1, Cdon, Cdr2, Cds2, Cdt1, Cdyl, Ceacam9, Cebpa, Cebpd, Cebpe, Cebpz, Cebpzos, Cela2a, Celf1, Celf2, Celf6, Celsr2,
Cemip2, Cenatac, Cend1, Cenpa, Cenpb, Cenpf, Cenph, Cenpl, Cenpo, Cenpp, Cenpq, Cenpt, Cenpv, Cenpw, Cep112, Cep120, Cep128, Cep164, Cep170, Cep170b, Cep19, Cep250, Cep290, Cep295, Cep350,
Cep41, Cep44, Cep57l1, Cep63, Cep72, Cep76, Cep85, Cep85l, Cep95, Cep97, Cept1, Cerkl, Cers2, Cers5, Cers6, Ces1b, Ces1c, Ces1d, Ces1e, Ces1f, Ces1g, Ces1h, Ces2a, Ces2b, Ces2c,
Ces2e, Ces2h, Ces3a, Ces3b, Ces4a, Cfap100, Cfap119, Cfap126, Cfap184, Cfap20, Cfap210, Cfap298, Cfap299, Cfap300, Cfap36, Cfap44, Cfap45, Cfap46, Cfap52, Cfap53, Cfap54, Cfap57, Cfap97, Cfap97d1, Cfdp1,
Cfh, Cfhr1, Cfi, Cflar, Cfp, Cgas, Cgn, Cgnl1, Cgref1, Cgrrf1, Chac1, Chac2, Chad, Chadl, Chaf1a, Chchd1, Chchd10, Chchd2, Chchd3, Chchd4, Chchd5, Chchd6, Chchd7, Chd1l, Chd2,
Chd3, Chd4, Chd6, Chd7, Chd8, Chd9, Chdh, Chek2, Cherp, Chfr, Chic2, Chid1, Chil4, Chka, Chm, Chmp1a, Chmp1b2, Chmp4b, Chmp6, Chmp7, Chn2, Chordc1, Chp1, Chp2, Chpt1,
Chrdl2, Chrm3, Chrna2, Chrnb1, Chst1, Chst12, Chst14, Chst15, Chst9, Chsy1, Chtf18, Chtf8, Chtop, Chuk, Churc1, Ciao1, Ciao3, Ciapin1, Ciart, Cib1, Cib4, Cibar1, Cibar2, Cic, Cideb,
Cidec, Cilk1, Cimip3, Cinp, Cipc, Cirbp, Cirsr, Cisd1, Cisd2, Cisd3, Cish, Cited2, Ciz1, Ckap2l, Ckap5, Cks1b, Cks1brt, Cks2, Clasp1, Clcn3, Clcn4, Clcn5, Clcn6, Clcnkb, Cldn14,
Cldn15, Cldn2, Cldn3, Cldn34b3, Clec12a, Clec16a, Clec18a, Clec1a, Clec1b, Clec2d, Clec2i, Clec2m, Clec3b, Clec4a2, Clec4a3, Clec4a4, Clec4b2, Clec4d, Clec4e, Clec4g, Clec7a, Clhc1, Clint1, Clip1, Clip2,
Clk2, Clk4, Clmp, Cln3, Cln5, Cln6, Cln8, Clns1a, Clock, Clp1, Clpb, Clptm1l, Clpx, Clrn1, Clrn3, Clspn, Clstn3, Cltc, Clu, Cluh, Cmah, Cmas, Cmbl, Cmc1, Cmklr1,
Cmpk1, Cmtm3, Cmtm8, Cmtr1, Cmtr2, Cnbd2, Cnbp, Cndp1, Cndp2, Cnga1, Cnih1, Cnih4, Cnksr3, Cnmd, Cnn3, Cnnm3, Cnot1, Cnot10, Cnot11, Cnot12, Cnot2, Cnot4, Cnot6l, Cnot7, Cnot8,
Cnot9, Cnppd1, Cnpy2, Cnpy3, Cnst, Cntd1, Cntnap5b, Cntrl, Cntrob, Coa3, Coa4, Coa5, Coa6, Coa7, Coa8, Coasy, Cobl, Cobll1, Coch, Cog1, Cog2, Cog3, Cog4, Cog7, Cog8,
Col12a1, Col15a1, Col18a1, Col24a1, Col6a3, Col6a6, Col9a3, Colec12, Colgalt1, Colgalt2, Commd1, Commd1b, Commd2, Commd3, Commd5, Commd6, Commd7, Commd9, Comtd1, Cop1, Copa, Copb1, Copb2, Cope, Copg1,
Copg2, Coprs, Cops2, Cops3, Cops4, Cops6, Cops7a, Cops7b, Cops8, Copz1, Copz2, Coq10b, Coq2, Coq3, Coq4, Coq5, Coq6, Coq8a, Coq8b, Coq9, Coro1a, Coro1c, Coro2a, Coro6, Cox11,
Cox15, Cox16, Cox18, Cox19, Cox20, Cox4i1, Cox5a, Cox5b, Cox5b-ps, Cox6a1, Cox6c, Cox7a2, Cox7b, Cox8a, Coxfa4, Cp, Cpa1, Cpa2, Cpap, Cpb2, Cpd, Cpe, Cpeb1, Cpeb2, Cpeb3,
Cpeb4, Cped1, Cplane2, Cpm, Cpn1, Cpn2, Cpne1, Cpne3, Cpne8, Cpox, Cpped1, Cps1, Cpsf1, Cpsf2, Cpsf3, Cpsf4, Cpsf4l, Cpsf6, Cpt2, Cptp, Cpxm2, Crabp2, Cradd, Cramp1, Crat,
Crb3, Crbn, Creb1, Creb3, Creb3l2, Creb3l3, Creb5, Crebl2, Crebzf, Creg1, Creld1, Creld2, Crem, Crip1, Crisp2, Crk, Crkl, Crlf1, Crlf3, Crls1, Crnkl1, Crocc, Crot, Crp, Crppa,
Crtc1, Crtc2, Crtc3, Crx, Cry1, Cry2, Crybb3, Crybg2, Crybg3, Crygn, Crygs, Cryl1, Cryz, Cryzl1, Cryzl2, Cs, Csad, Csde1, Cse1l, Csf1, Csf1r, Csf2rb, Csgalnact2, Csk, Csnk1a1,
Csnk1d, Csnk1e, Csnk1g2, Csnk1g3, Csnk2a1, Cspp1, Csrnp2, Csrp1, Csrp2, Csrp3, Cst3, Csta3, Cstad, Cstf1, Cstf2, Cstf2t, Cstf3, Ct47, Ctbp1, Ctbp2, Ctc1, Ctcf, Ctdp1, Ctdsp1, Ctdspl2,
Cth, Cthrc1, Ctla2a, Ctnna3, Ctnnb1, Ctnnbl1, Ctnnd1, Ctps1, Ctps2, Ctrb1, Ctsa, Ctsb, Ctsc, Ctsf, Ctsh, Ctsl, Ctss, Ctsz, Cttn, Cttnbp2, Cttnbp2nl, Ctu1, Ctu2, Cuedc2, Cul1,
Cul2, Cul4a, Cul4b, Cul5, Cul9, Cutal, Cutc, Cux1, Cux2, Cwc15, Cwc22, Cwc25, Cwc27, Cwf19l2, Cx3cr1, Cxadr, Cxcl1, Cxcl10, Cxcl11, Cxcl12, Cxcl2, Cxcl9, Cxcr1, Cxxc1, Cxxc5,
Cyb561, Cyb561d1, Cyb5d1, Cyb5d2, Cyb5r1, Cyb5r4, Cybc1, Cycs, Cyfip1, Cyhr1, Cyld, Cym, Cyp17a1, Cyp1a1, Cyp1a2, Cyp24a1, Cyp26a1, Cyp26b1, Cyp27a1, Cyp2a12, Cyp2a22, Cyp2a5, Cyp2ab1, Cyp2b10, Cyp2c29,
Cyp2c37, Cyp2c38, Cyp2c39, Cyp2c50, Cyp2c54, Cyp2c55, Cyp2c67, Cyp2c68, Cyp2c69, Cyp2c70, Cyp2d10, Cyp2d22, Cyp2d26, Cyp2d40, Cyp2d9, Cyp2e1, Cyp2f2, Cyp2j5, Cyp2j6, Cyp2r1, Cyp3a11, Cyp3a13, Cyp3a25, Cyp3a59, Cyp4a10,
Cyp4a32, Cyp4f13, Cyp4f14, Cyp4f15, Cyp4v3, Cyp7a1, Cyp7b1, Cyp8b1, Cyren, Cyrib, Cys1, Cysltr1, Cystm1, Cyth1, Cyth2, Cyth3, Cyth4, Cytip, Czib, D130043K22Rik, D16Ertd472e, D2hgdh, D3Ertd751e, D5Ertd579e, D630036H23Rik,
D630039A03Rik, D8Ertd738e, D930048N14Rik, Daam1, Dab1, Dab2, Dab2ip, Dact3, Dad1, Dag1, Dagla, Daglb, Dalrd3, Dap, Dap3, Dapk1, Dapk2, Dapk3, Dapp1, Dars2, Dazap1, Dbf4, Dbi, Dbndd2, Dbp,
Dbr1, Dbt, Dcaf1, Dcaf10, Dcaf11, Dcaf12, Dcaf13, Dcaf15, Dcaf17, Dcaf4, Dcaf5, Dcaf6, Dcakd, Dck, Dclre1a, Dclre1c, Dcp1a, Dcp1b, Dcp2, Dcph1, Dcps, Dcstamp, Dctn2, Dctn3, Dctn4,
Dctn5, Dctn6, Dctpp1, Dcun1d1, Dcun1d3, Dcxr, Dda1, Ddah1, Ddb2, Ddc, Ddhd1, Ddhd2, Ddi2, Ddias, Ddit3, Ddit4, Ddo, Ddost, Ddx1, Ddx10, Ddx17, Ddx18, Ddx19a, Ddx19b, Ddx20,
Ddx23, Ddx24, Ddx25, Ddx39a, Ddx3y, Ddx41, Ddx42, Ddx46, Ddx47, Ddx49, Ddx50, Ddx51, Ddx52, Ddx54, Ddx55, Ddx56, Ddx59, Ddx6, Deaf1, Decr1, Decr2, Dedd, Def8, Defb20, Defb30,
Degs1, Dele1, Dennd10, Dennd11, Dennd1a, Dennd1b, Dennd2b, Dennd2c, Dennd4a, Dennd4c, Dennd5a, Dennd6a, Dennd6b, Depdc1b, Depdc5, Depdc7, Depp1, Deptor, Derl1, Derpc, Desi1, Desi2, Det1, Dexi, Dgat1,
Dgat2, Dgka, Dgkd, Dgkq, Dgkz, Dglucy, Dguok, Dhcr24, Dhcr7, Dhdds, Dhdh, Dhfr, Dhodh, Dhps, Dhrs1, Dhrs13, Dhrs2, Dhrs4, Dhrs7, Dhrs7b, Dhrs9, Dhtkd1, Dhx15, Dhx29, Dhx30,
Dhx32, Dhx34, Dhx36, Dhx38, Dhx40, Dhx58, Dhx8, Dhx9, Diablo, Diaph1, Diaph2, Diaph3, Dicer1, Dido1, Dimt1, Dio1, Dis3l2, Dixdc1, Dkc1, Dkk3, Dkk4, Dlat, Dlc1, Dld, Dlec1,
Dlg1, Dlg5, Dlgap1, Dlgap4, Dlk2, Dll1, Dll4, Dlst, Dmac1, Dmac2, Dmap1, Dmgdh, Dmkn, Dmpk, Dmtf1, Dmtn, Dmwd, Dmxl1, Dmxl2, Dna2, Dnaaf1, Dnaaf19, Dnaaf2, Dnaaf4, Dnaaf5,
Dnaaf6, Dnah11, Dnah17, Dnah6, Dnai1, Dnai2, Dnai4, Dnai7, Dnaja1, Dnaja2, Dnaja3, Dnaja4, Dnajb1, Dnajb12, Dnajb2, Dnajb4, Dnajb5, Dnajb6, Dnajb9, Dnajc10, Dnajc11, Dnajc13, Dnajc14, Dnajc15, Dnajc16,
Dnajc18, Dnajc2, Dnajc22, Dnajc24, Dnajc25, Dnajc28, Dnajc3, Dnajc30, Dnajc5, Dnajc7, Dnajc8, Dnal1, Dnal4, Dnali1, Dnase1l1, Dnase2a, Dnase2b, Dnhd1, Dnlz, Dnm1, Dnm2, Dnm3, Dnmt1, Dnmt3a, Dnpep,
Dnph1, Dnttip1, Dnttip2, Dock10, Dock2, Dock3, Dock7, Dock8, Dohh, Dok2, Dok4, Dolk, Dop1a, Dop1b, Dot1l, Dpagt1, Dpcd, Dpep2, Dpf2, Dph1, Dph3, Dph5, Dph6, Dph7, Dpm1,
Dpm3, Dpp3, Dpp4, Dppa1, Dpy19l1, Dpy19l3, Dpy19l4, Dpy30, Dpyd, Dpys, Dpysl2, Dpysl3, Dram1, Dram2, Drap1, Drc1, Drc10, Drc11, Drc4, Drc8, Drg1, Drg2, Drosha, Dsc2, Dsg2,
Dsn1, Dsp, Dst, Dstn, Dtd1, Dtl, Dtnb, Dtnbp1, Dtwd1, Dtx2, Dtx3l, Dtx4, Duoxa1, Dus1l, Dus2, Dus4l, Dusp1, Dusp11, Dusp12, Dusp13, Dusp14, Dusp16, Dusp19, Dusp2, Dusp23,
Dusp26, Dusp3, Dusp5, Dusp6, Dusp7, Dusp8, Dut, Dux, Dvl1, Dvl3, Dym, Dync1i2, Dync1li1, Dync1li2, Dync2h1, Dynll1, Dynlrb1, Dynlrb2, Dynlt1, Dynlt2b, Dynlt4, Dynlt5, Dyrk2, Dzank1, E030018B13Rik,
E030025P04Rik, E030030I06Rik, E130208F15Rik, E230025N22Rik, E2f1, E2f3, E2f4, E2f6, E4f1, Eaf1, Eaf2, Eapp, Ears2, Ebna1bp2, Ebp, Ebpl, Ecd, Ece1, Ece2, Ech1, Echdc3, Echs1, Eci1, Eci2, Eci3,
Ecm2, Ecpas, Ecsit, Ect2, Edc4, Edem2, Edem3, Edn1, Eea1, Eed, Eef1a1, Eef1akmt2, Eef1akmt4, Eef1b2, Eef1d, Eef1g, Eef2, Eef2kmt, Eefsec, Eeig1, Eeig2, Eepd1, Efcab11, Efcab14, Efcab5,
Efcab8, Efcab9, Efemp2, Efhb, Efhd2, Efl1, Efna1, Efnb1, Efr3a, Eftud2, Egf, Egfl7, Egflam, Egfr, Egln1, Egln2, Egln3, Egr1, Ehbp1, Ehd1, Ehhadh, Ehmt1, Ei24, Eid2, Eif1,
Eif1a, Eif1b, Eif2a, Eif2ak1, Eif2ak2, Eif2b1, Eif2b2, Eif2b3, Eif2b4, Eif2b5, Eif2d, Eif2s1, Eif2s2, Eif2s3x, Eif3a, Eif3b, Eif3d, Eif3e, Eif3f, Eif3g, Eif3h, Eif3j1, Eif3k, Eif3m, Eif4a1,
Eif4a2, Eif4a3, Eif4e, Eif4ebp2, Eif4ebp3, Eif4enif1, Eif4g1, Eif4g2, Eif4g3, Eif4h, Eif5, Eif5b, Eif6, Elane, Elapor1, Elf1, Elf2, Elf3, Elf5, Elk4, Ell, Ell2, Elmo1, Elmo2, Elmod2,
Elmod3, Eloa, Elob, Elovl1, Elovl2, Elovl5, Elovl6, Elp2, Elp6, Emc1, Emc10, Emc3, Emc7, Emc8, Emc9, Emcn, Eme2, Emg1, Emilin1, Eml2, Eml3, Eml4, Eml6, Emp1, Emp3,
Emsy, Enc1, Endod1, Endog, Endov, Eng, Engase, Enkd1, Enkur, Enox2, Enpep, Enpp3, Ensa, Entpd1, Entpd5, Entpd7, Entpd8, Entrep2, Entrep3, Eny2, Ep300, Ep400, Epb41, Epb41l1, Epb41l4b,
Epb41l5, Epc1, Epc2, Epg5, Epha2, Epha3, Epha7, Ephb1, Ephx1, Ephx2, Ephx3, Ephx4, Epm2a, Epm2aip1, Epn1, Epn2, Epo, Epop, Eprs1, Eps15, Eral1, Erap1, Erbb3, Erbin, Erc1,
Erc2, Ercc2, Ercc3, Ercc4, Ercc5, Ercc6, Ergic1, Ergic3, Erh, Eri1, Eri2, Eri3, Erich1, Erich5, Erich6b, Erlec1, Erlin1, Erlin2, Erln, Ermp1, Ern1, Ero1a, Ero1b, Erp29, Erp44,
Errfi1, Esam, Esco1, Esco2, Esd, Esf1, Esp3, Esp6, Espl1, Espn, Esrp2, Esrra, Esrrb, Esrrg, Esyt2, Esyt3, Etf1, Etfa, Etfb, Etfrf1, Etl4, Etnk1, Etnk2, Etnppl, Etv1,
Etv3, Etv4, Etv5, Etv6, Eva1c, Evi2a, Evi2b, Evi5, Evi5l, Evpl, Ewsr1, Exd1, Exd2, Exoc2, Exoc3, Exoc3l, Exoc4, Exoc6, Exoc7, Exog, Exosc1, Exosc2, Exosc3, Exosc4, Exosc7,
Exosc9, Exph5, Ext1, Extl1, Extl2, Extl3, Eya3, Ezh1, Ezh2, Ezr, F10, F11, F11r, F12, F13b, F2, F2r, F2rl1, F3, F5, F7, F9, Faah, Faap100, Faap20,
Fabp1, Fabp7, Fads2, Faf1, Faf2, Fah, Fahd1, Fahd2a, Faim, Fam107b, Fam114a1, Fam114a2, Fam124a, Fam133b, Fam13a, Fam13c, Fam149b, Fam161a, Fam161b, Fam162a, Fam168a, Fam168b, Fam169b, Fam178b, Fam184a,
Fam185a, Fam187b, Fam193a, Fam193b, Fam199x, Fam209, Fam20a, Fam20b, Fam20c, Fam216a, Fam219a, Fam219b, Fam222b, Fam227a, Fam227b, Fam234a, Fam234b, Fam24a, Fam3a, Fam3c, Fam47e, Fam50b, Fam53a, Fam53b, Fam53c,
Fam72a, Fam76a, Fam89b, Fam8a1, Fam90a1b, Fam91a1, Fam98a, Fam98b, Fam98c, Fan1, Fanca, Fancc, Fancd2, Fancg, Fancl, Farp2, Fars2, Farsa, Fas, Fasn, Fastk, Fastkd1, Fastkd2, Fastkd3, Fastkd5,
Fat1, Fblim1, Fbp1, Fbp2, Fbxl12, Fbxl16, Fbxl18, Fbxl19, Fbxl20, Fbxl3, Fbxl4, Fbxl6, Fbxl9, Fbxo11, Fbxo21, Fbxo22, Fbxo24, Fbxo28, Fbxo3, Fbxo30, Fbxo32, Fbxo33, Fbxo34, Fbxo36, Fbxo38,
Fbxo42, Fbxo45, Fbxo46, Fbxo47, Fbxo48, Fbxo5, Fbxo8, Fbxo9, Fbxw10, Fbxw11, Fbxw2, Fbxw27, Fbxw4, Fbxw5, Fbxw7, Fbxw9, Fcer1g, Fcf1, Fcgr1, Fcgr2b, Fcgr3, Fcgrt, Fcho2, Fchsd2, Fcna,
Fcrl1, Fdft1, Fdps, Fdx1, Fdx2, Fdxacb1, Fech, Fem1a, Fem1b, Fen1, Fer, Fer1l4, Fermt2, Fermt3, Ferry3, Fes, Fetub, Fez2, Fezf1, Ffar2, Fga, Fgb, Fgd2, Fgd3, Fgd4,
Fgd6, Fgf1, Fgf9, Fgfr1, Fgfr1op2, Fgfr2, Fgfr3, Fgfr4, Fgg, Fggy, Fgl1, Fh1, Fhad1, Fhip1b, Fhip2b, Fhit, Fhl4, Fhod3, Fibp, Ficd, Fig4, Fignl1, Filip1, Fimp1, Fip1l1,
Fis1, Fitm2, Fiz1, Fkbp11, Fkbp1a, Fkbp7, Fkbp8, Fkrp, Fktn, Flcn, Fli1, Flii, Flnb, Flt3l, Flvcr1, Flvcr2, Fmc1, Fmnl3, Fmo1, Fmo2, Fmo4, Fmo5, Fmr1, Fn1, Fnbp1,
Fnbp1l, Fnbp4, Fndc3a, Fndc3b, Fnip1, Fnip2, Fnta, Fntb, Focad, Fos, Fosl2, Foxa2, Foxa3, Foxb1, Foxc2, Foxj1, Foxj3, Foxk2, Foxm1, Foxn3, Foxo1, Foxo3, Foxo4, Foxp1, Foxp2,
Foxp4, Foxq1, Foxred1, Foxred2, Fpgs, Fpgt, Fpr1, Fra10ac1, Frg2f1, Frk, Frmd4b, Frmd6, Frmd7, Frmd8, Frrs1, Frs3, Fry, Fryl, Fshb, Fstl3, Ftcd, Ftdc1, Fth1, Ftl1, Fto,
Ftsj3, Fubp1, Fubp3, Fuca1, Fundc2b, Fuom, Furin, Fut10, Fut7, Fuz, Fxn, Fxr1, Fxr2, Fxyd1, Fxyd5, Fyb1, Fyb2, Fyn, Fyttd1, Fzd1, Fzd4, Fzd5, Fzd7, Fzd8, Fzr1,
G2e3, G3bp1, G3bp2, G430095P16Rik, G6pc1, G6pc3, Gaa, Gabarapl1, Gabpa, Gabpb1, Gabpb2, Gabrp, Gadd45a, Gadd45b, Gadd45g, Gak, Gal, Galc, Gale, Galk1, Galk2, Galns, Galnt1, Galnt10, Galnt11,
Galnt2, Galnt3, Galnt4, Galnt7, Galnt9, Galr3, Galt, Gamt, Ganab, Ganc, Gapdh, Gapdhrt, Gapvd1, Gar1, Garin1b, Garnl3, Garre1, Gars1, Gart, Gas1, Gas2l1, Gas2l3, Gas7, Gask1a, Gask1b,
Gata1, Gata4, Gatad2a, Gatad2b, Gatb, Gatc, Gatd1, Gatd3a, Gba1, Gba2, Gbe1, Gbf1, Gbp10, Gbp11, Gbp2, Gbp4, Gbp5, Gbp6, Gbp7, Gbp9, Gc, Gcat, Gcc1, Gcc2, Gcdh,
Gcgr, Gch1, Gchfr, Gck, Gckr, Gclm, Gcn1, Gcnt1, Gcnt2, Gcnt3, Gcnt4, Gcsh, Gda, Gdap2, Gde1, Gdf3, Gdf5, Gdf9, Gdi1, Gdpd5, Gdpgp1, Gemin2, Gemin6, Gemin7, Gen1,
Get4, Gfer, Gfm2, Gfod1, Gfod2, Gfpt1, Gfra1, Gfra4, Gfus, Gga2, Gga3, Ggact, Ggct, Ggcx, Ggn, Ggnbp1, Ggnbp2, Ggt5, Ggt6, Ggt7, Ghdc, Ghitm, Ghr, Gid4, Gid8
